Split hand/foot malformation X-linked
Homo sapiens, Enrichr library Rare Diseases AutoRIF Gene Lists

Set type: genes associated with a disease
Resource: https://amp.pharm.mssm.edu/geneshot/

Genes (14):
SMC3 RAD21 WNT10B SMC1A SEM1 DLX5 TP63 DYNC1I1 DYNC1LI1 HDAC8 PORCN DLX6 NIPBL BHLHA9
